GO term: tRNA threonylcarbamoyladenosine modification
Species: Saccharomyces cerevisiae S288C
Database: Gene Ontology annotations
Description: The attachment of a carbonyl group and a threonine to the amino group of the adenine residue immediately 3' of the anticodon, in tRNAs that decode ANN codons (where N is any base).
Identifier: GO:0002949
Synonyms: t6A biosynthesis; t6A biosynthetic process; t6A tRNA modification; threonylcarbamoyladenosine anabolism; threonylcarbamoyladenosine biosynthesis; threonylcarbamoyladenosine biosynthetic process
Parent terms: is a tRNA modification
Child terms with annotated genes: mitochondrial tRNA threonylcarbamoyladenosine modification (1)
Aspect: biological process
Evidence codes: IBA biological aspect of ancestor; IDA direct assay; IEA electronic annotation; NAS non-traceable author statement

Genes annotated directly (7):
- BUD32 (serine/threonine protein kinase BUD32): involved in, NAS PMID:21183954
- CGI121 (Cgi121p): involved in, NAS PMID:21183954; IBA
- GON7 (chromatin DNA-binding EKC/KEOPS complex subunit GON7): involved in, NAS PMID:21183954
- KAE1 (tRNA N6-adenosine threonylcarbamoyltransferase): involved in, NAS PMID:21183954; IEA
- PCC1 (chromatin DNA-binding EKC/KEOPS complex subunit PCC1): involved in, NAS PMID:21183954
- QRI7 (putative N(6)-L-threonylcarbamoyladenine synthase): involved in, IDA PMID:23620299; IEA
- SUA5 (threonylcarbamoyladenylate synthase): involved in, IDA PMID:23620299; IBA; IEA

Complexes and other annotated entities (1):
- KEOPS tRNA N6-adenosine threonylcarbamoyltransferase complex: involved in, NAS PMID:21183954
